WP197 Cholesterol Biosynthesis
Homo sapiens, miEAA, miRWalk Pathways mature

microRNAs (34):
- hsa-let-7b-5p
- hsa-let-7e-5p
- hsa-let-7f-5p
- hsa-miR-10a-5p
- hsa-miR-10b-5p
- hsa-miR-124-3p
- hsa-miR-125b-5p
- hsa-miR-1260b
- hsa-miR-1301-3p
- hsa-miR-149-5p
- hsa-miR-155-5p
- hsa-miR-15b-5p
- hsa-miR-186-5p
- hsa-miR-18a-5p
- hsa-miR-192-5p
- hsa-miR-193b-3p
- hsa-miR-19a-3p
- hsa-miR-19b-3p
- hsa-miR-215-5p
- hsa-miR-26b-5p
- hsa-miR-29c-3p
- hsa-miR-30a-5p
- hsa-miR-30c-2-3p
- hsa-miR-3176
- hsa-miR-32-5p
- hsa-miR-335-5p
- hsa-miR-34a-5p
- hsa-miR-425-5p
- hsa-miR-615-3p
- hsa-miR-760
- hsa-miR-769-3p
- hsa-miR-92a-3p
- hsa-miR-93-3p
- hsa-miR-96-5p
